# abnormal ovarian cortex morphology

Organism: Mus musculus
Source: Mouse Genome Informatics, Mammalian Phenotype annotations of single-gene genotypes

any structural anomaly of the layer of the ovarian stroma lying immediately beneath the tunica albuginea, composed of connective tissue cells and fibers, among which are scattered primary and secondary (antral) follicles in various stages of development; the cortex varies in thickness according to the age of the individual, becoming thinner with advancing years; included in the follicles are the cumulus oophorus, membrana granulosa (and the granulosa cells inside it), corona radiata, zona pellucida, and primary oocyte; the zona pellucida, theca of follicle, antrum and liquor folliculi are also contained in the follicle; also in the cortex is the corpus luteum derived from the follicles

Genes whose perturbation gives this phenotype (1):
- Foxc1 (forkhead box C1): Foxc1<tm1Blh>/Foxc1<tm1Blh> PMID:16412416

Identifier: MP:0013608
Synonyms: abnormal cortex of ovary morphology; abnormal cortex ovarii (zona parenchymatosa) morphology
Parent terms: is a abnormal ovary morphology
